# REACTOME_MATURATION_OF_DENV_PROTEINS

Organism: Homo sapiens
Source: MSigDB 2026.2.Hs, Reactome pathways

Maturation of DENV proteins

Members (52):
RPS27A, XPO1, SEC11C, KPNA4, PRKG1, RPN2, UBE2I, UBB, DPM1, ACOT2, KPNA3, DPM3, DPM2, PDIA3, P4HA1, P4HB, SPCS1, APOA1, KPNA7, DAD1, IPO7, KPNB1, UBA52, UBC, P4HA3,
KPNA2, STT3A, SPCS3, DNAJC3, KPNA5, DDOST, DNAJC10, NMT1, HSPA5, P4HA2, DNAJB11, SUMO1, KPNA1, PRKG2, TUSC3, OSTC, SEC11A, CANX, OST4, RPN1, STT3B, MAGT1, HYOU1, SPCS2, TMEM258,
SCAP, CALR

Exact source: R-HSA-9918432
